Organism: Homo sapiens
Source: TISSUES (Jensen lab), knowledge channel; confidence from 1 to 5
Aspect: BrendaTissueOBO

Genes annotated directly (1):
- CEMP1 (cementum protein 1): confidence 4, UniProtKB-RC

Term: odontoclast
A large multinuclear cell associated with the absorption and removal of bone. It is cytomorphologically the same as an osteoclast and is involved in cementum resorption.
Identifier: BTO:0002516
Parent terms: part of dental pulp
